Relations of Homo sapiens SEPHS1 in curated interaction databases, through Pathway Commons

SEPHS1 interacts with AACS (BioGRID) [PMID 35831314]; AAGAB (IntAct) [PMID 28877994]; AAK1 (IntAct) [PMID 28877994]; AASDHPPT (IntAct) [PMID 28877994]; ABLIM1 (IntAct) [PMID 28877994]; ACAA1 (IntAct) [PMID 28877994]; ACADS (BioGRID) [PMID 26344197]; ACAT1 (IntAct) [PMID 28877994]; ACLY (IntAct) [PMID 28877994]; ACTC1 (IntAct) [PMID 28877994]; ACTG1 (IntAct) [PMID 28877994]; ACTL8 (IntAct) [PMID 28877994]; ACTN1 (IntAct) [PMID 28877994]; ACTN4 (IntAct) [PMID 28877994]; ACTR1A (IntAct) [PMID 28877994]; ACTR2 (IntAct) [PMID 28877994]; ACTR3 (IntAct) [PMID 28877994]; ADA (IntAct) [PMID 28877994]; ADD1 (IntAct) [PMID 28877994]; ADD3 (IntAct) [PMID 28877994]; ADRM1 (IntAct) [PMID 28877994]; AGO2 (IntAct) [PMID 28877994]; AHCY (IntAct) [PMID 28877994]; AHCYL1 (BioGRID) [PMID 22939629]; AHNAK (IntAct) [PMID 28877994].
SEPHS1 interacts with AHSA1 (IntAct) [PMID 28877994]; AIMP1 (IntAct) [PMID 28877994]; AIMP2 (IntAct) [PMID 28877994]; ALDOA (IntAct) [PMID 28877994]; ALPG (IntAct) [PMID 28877994]; ALPI (IntAct) [PMID 28877994]; ANPEP (BioGRID) [PMID 35831314]; ANXA2 (IntAct) [PMID 28877994]; ANXA7 (IntAct) [PMID 28877994]; AP1B1 (IntAct) [PMID 28877994]; AP1G1 (IntAct) [PMID 28877994]; AP1M1 (IntAct) [PMID 28877994]; AP1M2 (IntAct) [PMID 28877994]; AP2A1 (IntAct) [PMID 28877994]; AP2A2 (IntAct) [PMID 28877994]; AP2B1 (IntAct) [PMID 28877994]; AP2M1 (IntAct) [PMID 28877994]; APOBEC3F (IntAct) [PMID 28877994]; APOE (IntAct) [PMID 28877994]; ARFGAP1 (IntAct) [PMID 28877994]; ARPC1A (IntAct) [PMID 28877994]; ARPC1B (IntAct) [PMID 28877994]; ARPC2 (IntAct) [PMID 28877994]; ASH2L (IntAct) [PMID 28877994]; ASPSCR1 (BioGRID) [PMID 33961781].
SEPHS1 interacts with ATP1A1 (IntAct) [PMID 28877994]; ATP1B3 (IntAct) [PMID 28877994]; ATP6AP1 (IntAct) [PMID 28877994]; ATP6V0A1 (IntAct) [PMID 28877994]; ATP6V0D1 (IntAct) [PMID 28877994]; ATP6V1A (IntAct) [PMID 28877994]; ATP6V1C1 (IntAct) [PMID 28877994]; ATXN2L (IntAct) [PMID 28877994]; AURKA (IntAct) [PMID 28877994]; BAG5 (IntAct) [PMID 28877994]; BAP1 (BioGRID) [PMID 35446349]; BASP1 (IntAct) [PMID 28877994]; BCAR1 (BioGRID) [PMID 33001583]; BIN1 (IntAct) [PMID 28877994]; BMP2K (IntAct) [PMID 28877994]; BOD1L1 (IntAct) [PMID 28877994]; BST2 (IntAct) [PMID 28877994]; BUB3 (IntAct) [PMID 28877994]; BZW1 (IntAct) [PMID 28877994]; C10orf88 (IntAct) [PMID 28877994]; C1QBP (IntAct) [PMID 28877994]; C1orf198 (IntAct) [PMID 28877994]; C1orf35 (IntAct) [PMID 28877994]; CADM1 (IntAct) [PMID 28877994]; CALCOCO1 (IntAct) [PMID 28877994].
SEPHS1 interacts with CALCOCO2 (IntAct) [PMID 28877994]; CALD1 (IntAct) [PMID 28877994]; CALR (IntAct) [PMID 28877994]; CAPRIN1 (IntAct) [PMID 28877994]; CAPZA1 (IntAct) [PMID 28877994]; CAPZA2 (IntAct) [PMID 28877994]; CASK (IntAct) [PMID 28877994]; CCAR2 (IntAct) [PMID 28877994]; CCNY (IntAct) [PMID 28877994]; CCT3 (IntAct) [PMID 28877994]; CCT5 (IntAct) [PMID 28877994]; CCT6A (IntAct) [PMID 28877994]; CCT8 (IntAct) [PMID 28877994]; CD2AP (IntAct) [PMID 28877994]; CD55 (IntAct) [PMID 28877994]; CDCA3 (IntAct) [PMID 28877994]; CDCA4 (IntAct/BioGRID) [PMID 21516116]; CDH1 (IntAct) [PMID 28877994]; CEBPA (IntAct) [PMID 28877994]; CFL1 (IntAct) [PMID 28877994]; CGN (IntAct) [PMID 28877994]; CHMP4B (IntAct) [PMID 28877994]; CHORDC1 (IntAct) [PMID 28877994]; CIAO1 (IntAct) [PMID 28877994]; CIAPIN1 (IntAct) [PMID 28877994].
SEPHS1 interacts with CKAP4 (IntAct) [PMID 28877994]; CKB (IntAct) [PMID 28877994]; CLDND1 (IntAct) [PMID 28877994]; CLIC1 (BioGRID) [PMID 26344197]; CLIC4 (BioGRID) [PMID 26344197]; CLINT1 (IntAct) [PMID 28877994]; CLNS1A (IntAct) [PMID 28877994]; CLTA (IntAct) [PMID 28877994]; CLTB (IntAct) [PMID 28877994]; CLTC (IntAct) [PMID 28877994]; CLU (IntAct) [PMID 28877994]; CMAS (IntAct) [PMID 28877994]; CNN2 (IntAct) [PMID 28877994]; CNN3 (IntAct) [PMID 28877994]; CNP (IntAct) [PMID 28877994]; CNTN4 (IntAct) [PMID 28877994]; COBL (IntAct) [PMID 28877994]; COBLL1 (IntAct) [PMID 28877994]; COPG1 (IntAct) [PMID 28877994]; COPS2 (BioGRID) [PMID 22939629]; COPS3 (IntAct) [PMID 28877994]; COPS4 (IntAct) [PMID 28877994]; CORO1B (IntAct) [PMID 28877994]; CORO1C (IntAct) [PMID 28877994]; CPNE1 (IntAct) [PMID 28877994].
SEPHS1 interacts with CPSF3 (IntAct) [PMID 28877994]; CRACD (IntAct) [PMID 28877994]; CRKL (IntAct/BioGRID) [PMID 26344197, 28877994]; CRMP1 (IntAct/BioGRID/HPRD) [PMID 16169070]; CSNK1A1 (IntAct) [PMID 28877994]; CSNK1D (IntAct) [PMID 28877994]; CSNK1G3 (IntAct) [PMID 28877994]; CSNK2A1 (IntAct) [PMID 28877994]; CSTF3 (BioGRID) [PMID 35831314]; CTNNA1 (IntAct) [PMID 28877994]; CTNNB1 (IntAct) [PMID 28877994]; CTNND1 (IntAct) [PMID 28877994]; CTTN (IntAct) [PMID 28877994]; CUL3 (IntAct/BioGRID) [PMID 21145461]; CXADR (IntAct) [PMID 28877994]; CXXC1 (IntAct) [PMID 28877994]; DAB2 (IntAct) [PMID 28877994]; DBN1 (IntAct) [PMID 28877994]; DCAF7 (IntAct) [PMID 28877994]; DCP1A (IntAct) [PMID 28877994]; DCP1B (IntAct) [PMID 28877994]; DCUN1D3 (IntAct) [PMID 28877994]; DDX1 (IntAct) [PMID 28877994]; DDX17 (IntAct) [PMID 28877994]; DDX19A (BioGRID) [PMID 26344197].
SEPHS1 interacts with DDX19B (BioGRID) [PMID 35831314]; DDX20 (IntAct) [PMID 28877994]; DDX21 (IntAct) [PMID 28877994]; DDX3X (IntAct) [PMID 28877994]; DDX41 (IntAct) [PMID 28877994]; DDX42 (IntAct) [PMID 28877994]; DDX5 (IntAct) [PMID 28877994]; DDX6 (IntAct) [PMID 28877994]; DENND1A (IntAct) [PMID 28877994]; DEPDC7 (BioGRID) [PMID 21516116]; DHCR7 (IntAct) [PMID 28877994]; DHPS (IntAct) [PMID 28877994]; DHX15 (IntAct) [PMID 28877994]; DICER1 (IntAct) [PMID 28877994]; DIS3 (BioGRID) [PMID 26344197]; DISC1 (IntAct) [PMID 31413325]; DLG1 (IntAct) [PMID 28877994]; DLST (IntAct) [PMID 28877994]; DNAJA1 (IntAct) [PMID 28877994]; DNAJA2 (IntAct) [PMID 28877994]; DNAJA3 (IntAct) [PMID 28877994]; DNAJB1 (IntAct) [PMID 28877994]; DNAJB11 (IntAct) [PMID 28877994]; DNAJB12 (IntAct) [PMID 28877994]; DNAJB2 (IntAct) [PMID 28877994].
SEPHS1 interacts with DNMBP (IntAct) [PMID 28877994]; DPP4 (IntAct) [PMID 28877994]; DRG1 (IntAct) [PMID 28877994]; DSG2 (IntAct) [PMID 28877994]; DSP (IntAct) [PMID 28877994]; ECH1 (BioGRID) [PMID 26344197]; EDC3 (IntAct) [PMID 28877994]; EDC4 (IntAct) [PMID 28877994]; EEF1A1 (IntAct) [PMID 28877994]; EEF1D (IntAct) [PMID 28877994]; EEF1G (IntAct) [PMID 28877994]; EEF2 (IntAct) [PMID 28877994]; EHD1 (IntAct) [PMID 28877994]; EIF1B (IntAct) [PMID 17353931]; EIF2S1 (IntAct) [PMID 28877994]; EIF3A (IntAct) [PMID 28877994]; EIF3B (IntAct) [PMID 28877994]; EIF3D (IntAct) [PMID 28877994]; EIF3G (IntAct) [PMID 28877994]; EIF3H (IntAct) [PMID 28877994]; EIF3I (IntAct) [PMID 28877994]; EIF3J (IntAct) [PMID 28877994]; EIF3M (IntAct) [PMID 28877994]; EIF4A1 (IntAct) [PMID 28877994]; EIF4A3 (IntAct) [PMID 28877994].
SEPHS1 interacts with EIF4B (IntAct) [PMID 28877994]; EIF4ENIF1 (IntAct) [PMID 28877994]; ELAVL1 (IntAct/BioGRID) [PMID 19322201, 28877994]; EMD (IntAct) [PMID 28877994]; EML4 (IntAct) [PMID 28877994]; EMP2 (IntAct) [PMID 28877994]; EPB41L1 (IntAct) [PMID 28877994]; EPB41L2 (IntAct) [PMID 28877994]; EPB41L5 (IntAct) [PMID 28877994]; EPCAM (IntAct) [PMID 28877994]; EPN1 (IntAct) [PMID 28877994]; EPN3 (IntAct) [PMID 28877994]; EPRS1 (IntAct) [PMID 28877994]; EPS15 (IntAct) [PMID 28877994]; EPS15L1 (IntAct) [PMID 28877994]; EPS8L2 (IntAct) [PMID 28877994]; EPSTI1 (IntAct) [PMID 28877994]; ERAL1 (IntAct) [PMID 28877994]; ERG28 (IntAct/BioGRID/HPRD) [PMID 16169070]; ERLIN1 (IntAct) [PMID 28877994]; ERLIN2 (IntAct) [PMID 28877994]; ERP44 (IntAct) [PMID 28877994]; EXOSC7 (IntAct) [PMID 28877994]; EXOSC8 (IntAct) [PMID 28877994]; EZR (IntAct) [PMID 28877994].
SEPHS1 interacts with FAIM (BioGRID) [PMID 35831314]; FAM221A (IntAct) [PMID 28877994]; FARP1 (IntAct) [PMID 28877994]; FASN (IntAct) [PMID 28877994]; FBXO22 (IntAct) [PMID 28877994]; FCHO2 (IntAct) [PMID 28877994]; FDFT1 (IntAct) [PMID 28877994]; FDPS (BioGRID) [PMID 26344197]; FH (IntAct) [PMID 28877994]; FLII (IntAct) [PMID 28877994]; FLNA (IntAct) [PMID 28877994]; FLOT1 (IntAct) [PMID 28877994]; FLOT2 (IntAct) [PMID 28877994]; FMNL2 (IntAct) [PMID 28877994]; FMR1 (IntAct) [PMID 28877994]; FN3K (IntAct) [PMID 28877994]; FOLR1 (IntAct) [PMID 28877994]; FUS (IntAct) [PMID 28877994]; FXR1 (IntAct) [PMID 28877994]; G3BP1 (IntAct) [PMID 28877994]; G3BP2 (IntAct) [PMID 28877994]; G6PD (BioGRID) [PMID 26344197]; GAK (IntAct) [PMID 28877994]; GANAB (IntAct) [PMID 28877994]; GAPDH (IntAct) [PMID 28877994].
SEPHS1 interacts with GART (BioGRID) [PMID 22939629, 26344197]; GBP2 (IntAct/BioGRID/HPRD) [PMID 16169070]; GDI2 (IntAct) [PMID 28877994]; GEMIN2 (IntAct) [PMID 28877994]; GEMIN4 (IntAct) [PMID 28877994]; GEMIN5 (IntAct) [PMID 28877994]; GEMIN8 (IntAct) [PMID 28877994]; GGH (IntAct) [PMID 28877994]; GIPC1 (IntAct) [PMID 28877994]; GJA1 (IntAct) [PMID 28877994]; GLDC (IntAct) [PMID 28877994]; GLG1 (IntAct) [PMID 28877994]; GLRX3 (IntAct) [PMID 28877994]; GNA11 (IntAct) [PMID 28877994]; GNA13 (IntAct) [PMID 28877994]; GNAI2 (IntAct) [PMID 28877994]; GNAI3 (IntAct) [PMID 28877994]; GNAQ (IntAct) [PMID 28877994]; GNAS (IntAct) [PMID 28877994]; GNB1 (IntAct) [PMID 28877994]; GNB2 (IntAct) [PMID 28877994]; GNPDA1 (IntAct) [PMID 28877994]; GPC1 (IntAct) [PMID 28877994]; GPC3 (IntAct) [PMID 28877994]; GPRC5A (IntAct) [PMID 28877994].
SEPHS1 interacts with GPRC5C (IntAct) [PMID 28877994]; GSN (IntAct) [PMID 28877994]; GTF2I (IntAct) [PMID 28877994]; GULP1 (IntAct) [PMID 28877994]; H1-2 (IntAct) [PMID 28877994]; H1-5 (IntAct) [PMID 28877994]; HADHA (IntAct) [PMID 28877994]; HADHB (IntAct) [PMID 28877994]; HCFC1 (IntAct) [PMID 28877994]; HDLBP (IntAct) [PMID 28877994]; HELZ (IntAct) [PMID 28877994]; HIP1 (IntAct) [PMID 28877994]; HLA-A (IntAct) [PMID 28877994]; HLX (IntAct/BioGRID) [PMID 28514442, 33961781]; HNRNPA0 (IntAct) [PMID 28877994]; HNRNPA1 (IntAct) [PMID 28877994]; HNRNPA2B1 (IntAct) [PMID 28877994]; HNRNPA3 (IntAct) [PMID 28877994]; HNRNPAB (IntAct) [PMID 28877994]; HNRNPC (IntAct) [PMID 28877994]; HNRNPD (IntAct) [PMID 28877994]; HNRNPDL (IntAct) [PMID 28877994]; HNRNPF (IntAct) [PMID 28877994]; HNRNPH3 (IntAct) [PMID 28877994]; HNRNPK (IntAct) [PMID 28877994].
SEPHS1 interacts with HNRNPL (IntAct) [PMID 28877994]; HNRNPM (IntAct) [PMID 28877994]; HSD17B4 (IntAct) [PMID 28877994]; HSDL2 (IntAct) [PMID 28877994]; HSP90AA1 (IntAct) [PMID 28877994]; HSP90AB1 (IntAct) [PMID 28877994]; HSP90B1 (IntAct) [PMID 28877994]; HSPA1A (IntAct) [PMID 28877994]; HSPA1B (IntAct) [PMID 28877994]; HSPA5 (IntAct) [PMID 28877994]; HSPA8 (IntAct/BioGRID) [PMID 28877994, 32687490]; HSPA9 (IntAct) [PMID 28877994]; HSPB1 (BioGRID) [PMID 26344197]; HSPBP1 (IntAct) [PMID 28877994]; HSPD1 (IntAct) [PMID 28877994]; HSPH1 (IntAct) [PMID 28877994]; HYCC1 (IntAct) [PMID 28877994]; HYPK (BioGRID) [PMID 22939629]; IARS1 (IntAct) [PMID 28877994]; IDH1 (IntAct) [PMID 28877994]; IGF2BP1 (IntAct) [PMID 28877994]; IGF2BP2 (IntAct) [PMID 28877994]; IGF2BP3 (IntAct) [PMID 28877994]; IGSF21 (IntAct/BioGRID) [PMID 16169070]; ILF2 (IntAct) [PMID 28877994].
SEPHS1 interacts with INPP5A (IntAct) [PMID 28877994]; IQGAP1 (IntAct) [PMID 28877994]; ITM2B (IntAct) [PMID 28877994]; JUP (IntAct) [PMID 28877994]; KCTD3 (IntAct) [PMID 28877994]; KHDRBS1 (IntAct) [PMID 28877994]; KHSRP (IntAct) [PMID 28877994]; KIF5B (IntAct) [PMID 28877994]; KIN (IntAct) [PMID 28877994]; KPNA1 (IntAct) [PMID 28877994]; KPNA3 (IntAct) [PMID 28877994]; KPNB1 (IntAct) [PMID 28877994]; LACTB (IntAct) [PMID 28877994]; LAD1 (IntAct) [PMID 28877994]; LARP1 (IntAct) [PMID 28877994]; LASP1 (IntAct) [PMID 28877994]; LDHA (IntAct) [PMID 28877994]; LDHB (IntAct) [PMID 28877994]; LGALS8 (IntAct) [PMID 28877994]; LIMA1 (IntAct) [PMID 28877994]; LIMCH1 (IntAct) [PMID 28877994]; LIN28A (IntAct) [PMID 34816099]; LMNA (IntAct) [PMID 28877994]; LMNB1 (IntAct) [PMID 28877994]; LMO7 (IntAct) [PMID 28877994].
SEPHS1 interacts with LRPAP1 (IntAct) [PMID 28877994]; LRPPRC (IntAct) [PMID 28877994]; LRRC59 (IntAct) [PMID 28877994]; LSM11 (IntAct) [PMID 28877994]; LSM14A (IntAct) [PMID 28877994]; LUZP1 (IntAct) [PMID 28877994]; MALSU1 (IntAct) [PMID 28877994]; MAP4 (IntAct) [PMID 28877994]; MAP7D2 (IntAct) [PMID 28877994]; MAPK1 (IntAct) [PMID 28877994]; MAPK14 (IntAct) [PMID 28877994]; MAPT (IntAct) [PMID 35063084]; MARCKS (IntAct) [PMID 28877994]; MARCKSL1 (IntAct) [PMID 28877994]; MAT2B (BioGRID) [PMID 26344197]; MATR3 (IntAct) [PMID 28877994]; MCFD2 (BioGRID) [PMID 26344197]; MCM3 (IntAct) [PMID 28877994]; MCM5 (IntAct) [PMID 28877994]; MDH1 (IntAct) [PMID 28877994]; MDH2 (IntAct) [PMID 28877994]; MED4 (IntAct) [PMID 28877994]; MFGE8 (IntAct) [PMID 28877994]; MICALL1 (IntAct) [PMID 28877994]; MISP (IntAct) [PMID 28877994].
SEPHS1 interacts with MOCOS (IntAct) [PMID 28877994]; MOV10 (IntAct) [PMID 28877994]; MPRIP (IntAct) [PMID 28877994]; MSI2 (IntAct) [PMID 28877994]; MTUS1 (IntAct) [PMID 28877994]; MTUS2 (IntAct) [PMID 28877994]; MVP (IntAct) [PMID 28877994]; MYH9 (IntAct) [PMID 28877994]; MYL12B (IntAct) [PMID 28877994]; MYL6 (IntAct) [PMID 28877994]; MYO18A (IntAct) [PMID 28877994]; MYO1B (IntAct) [PMID 28877994]; MYO1D (IntAct) [PMID 28877994]; MYO6 (IntAct) [PMID 28877994]; MYOF (IntAct) [PMID 28877994]; NACA (IntAct) [PMID 28877994]; NADK2 (BioGRID) [PMID 35831314]; NAGK (IntAct) [PMID 28877994]; NAP1L1 (IntAct) [PMID 28877994]; NAPA (IntAct) [PMID 28877994]; NAPG (IntAct) [PMID 28877994]; NCBP1 (IntAct) [PMID 28877994]; NCL (IntAct) [PMID 28877994]; NDE1 (IntAct) [PMID 28877994]; NDUFS2 (IntAct) [PMID 28877994].
SEPHS1 interacts with NECAP1 (IntAct) [PMID 28877994]; NHERF2 (IntAct) [PMID 28877994]; NPM1 (IntAct) [PMID 28877994]; NSF (IntAct) [PMID 28877994]; NUDC (IntAct) [PMID 28877994]; NUFIP2 (IntAct) [PMID 28877994]; NUMB (IntAct) [PMID 28877994]; NWD1 (IntAct) [PMID 28877994]; OAS1 (IntAct) [PMID 28877994]; OAT (IntAct) [PMID 28877994]; OCLN (IntAct) [PMID 28877994]; OCRL (IntAct) [PMID 28877994]; OGT (IntAct) [PMID 28877994]; OLA1 (IntAct) [PMID 28877994]; OSBPL8 (IntAct) [PMID 28877994]; P4HB (IntAct) [PMID 28877994]; PA2G4 (IntAct) [PMID 28877994]; PABPC1 (IntAct) [PMID 28877994]; PACSIN2 (IntAct) [PMID 28877994]; PAICS (IntAct) [PMID 28877994]; PALM (IntAct) [PMID 28877994]; PALM2AKAP2 (IntAct) [PMID 28877994]; PALM3 (IntAct) [PMID 28877994]; PALS1 (IntAct) [PMID 28877994]; PATL1 (IntAct) [PMID 28877994].
SEPHS1 interacts with PAWR (IntAct) [PMID 28877994]; PBXIP1 (IntAct) [PMID 28877994]; PCBP1 (IntAct) [PMID 28877994]; PCBP2 (IntAct) [PMID 28877994]; PCNA (IntAct) [PMID 28877994]; PCYT1A (IntAct) [PMID 28877994]; PDCD6 (BioGRID) [PMID 26344197]; PDHA1 (IntAct) [PMID 28877994]; PDLIM1 (IntAct) [PMID 28877994]; PDLIM2 (IntAct) [PMID 28877994]; PFAS (BioGRID) [PMID 22939629, 26344197]; PGD (IntAct) [PMID 28877994]; PGK1 (IntAct) [PMID 28877994]; PHB2 (IntAct) [PMID 28877994]; PHGDH (IntAct) [PMID 28877994]; PICALM (IntAct) [PMID 28877994]; PIK3C2A (IntAct) [PMID 28877994]; PIPSL (BioGRID) [PMID 22939629]; PLAGL2 (IntAct/BioGRID) [PMID 32296183]; PLBD1 (IntAct) [PMID 28877994]; PLEKHA7 (IntAct) [PMID 28877994]; PLEKHG3 (IntAct) [PMID 28877994]; PLIN3 (IntAct) [PMID 28877994]; PLS1 (IntAct) [PMID 28877994]; PLS3 (IntAct) [PMID 28877994].
SEPHS1 interacts with PNN (IntAct) [PMID 28877994]; POLDIP2 (IntAct) [PMID 28877994]; PON2 (IntAct) [PMID 28877994]; POTEE (IntAct) [PMID 28877994]; PPA1 (IntAct) [PMID 28877994]; PPIL3 (BioGRID) [PMID 22939629]; PPL (IntAct) [PMID 28877994]; PPME1 (IntAct) [PMID 28877994]; PPP1CA (IntAct) [PMID 28877994]; PPP1CB (IntAct) [PMID 28877994]; PPP1R12A (IntAct) [PMID 28877994]; PPP1R9B (IntAct) [PMID 28877994]; PPP2CB (IntAct) [PMID 28877994]; PPP2R1A (IntAct) [PMID 28877994]; PRKACA (IntAct) [PMID 28877994]; PRKAG1 (IntAct) [PMID 28877994]; PRMT1 (IntAct) [PMID 28877994]; PRMT5 (IntAct) [PMID 28877994]; PROCR (IntAct) [PMID 28877994]; PRPSAP2 (IntAct) [PMID 28877994]; PRSS8 (IntAct) [PMID 28877994]; PSMC5 (IntAct) [PMID 28877994]; PSMC6 (IntAct) [PMID 28877994]; PSMD11 (IntAct) [PMID 28877994]; PSMD13 (IntAct) [PMID 28877994].
SEPHS1 interacts with PSMD6 (IntAct) [PMID 28877994]; PSMD7 (IntAct) [PMID 28877994]; PTBP1 (IntAct) [PMID 28877994]; PTPRF (BioGRID) [PMID 26344197]; PUM1 (BioGRID) [PMID 22939629, 26344197]; PURA (IntAct) [PMID 28877994]; PYCR1 (BioGRID) [PMID 35831314]; QARS1 (IntAct) [PMID 28877994]; QPRT (IntAct) [PMID 28877994]; QRICH1 (IntAct/BioGRID) [PMID 25416956, 32296183, 33961781]; RAE1 (IntAct) [PMID 28877994]; RAI14 (IntAct) [PMID 28877994]; RALBP1 (IntAct) [PMID 28877994]; RALY (IntAct) [PMID 28877994]; RARS1 (IntAct) [PMID 28877994]; RBBP5 (IntAct) [PMID 28877994]; RBM4 (IntAct) [PMID 28877994]; RCN1 (IntAct) [PMID 28877994]; RDX (IntAct) [PMID 28877994]; REPS1 (IntAct) [PMID 28877994]; REXO2 (BioGRID) [PMID 26344197]; RFC4 (IntAct) [PMID 28877994]; RNH1 (IntAct) [PMID 28877994]; RP2 (IntAct) [PMID 28877994]; RPL4 (IntAct) [PMID 28877994].
SEPHS1 interacts with RPL5 (IntAct) [PMID 28877994]; RPL6 (IntAct) [PMID 28877994]; RPLP0 (IntAct) [PMID 28877994]; RPN1 (IntAct) [PMID 28877994]; RPRD1B (IntAct) [PMID 28877994]; RPSA (IntAct) [PMID 28877994]; RRBP1 (IntAct) [PMID 28877994]; RSPRY1 (IntAct) [PMID 28877994]; RTCB (BioGRID) [PMID 26344197]; RTF2 (IntAct) [PMID 28877994]; SAFB (IntAct) [PMID 28877994]; SAT1 (IntAct/BioGRID/HPRD) [PMID 16169070]; SDC4 (IntAct) [PMID 28877994]; SEC13 (IntAct/BioGRID) [PMID 26344197, 28877994]; SEC23A (IntAct) [PMID 28877994]; SEC23B (IntAct) [PMID 28877994]; SEC24C (IntAct) [PMID 28877994]; SEH1L (IntAct) [PMID 28877994]; SEMA7A (IntAct) [PMID 28877994]; SEPHS2 (BioGRID) [PMID 33961781, 35831314]; SEPTIN2 (IntAct) [PMID 28877994]; SEPTIN7 (IntAct) [PMID 28877994]; SERPINB1 (IntAct) [PMID 28877994]; SERPINH1 (IntAct) [PMID 28877994]; SET (IntAct) [PMID 28877994].
SEPHS1 interacts with SETD1A (IntAct) [PMID 28877994]; SF1 (IntAct) [PMID 28877994]; SFPQ (IntAct) [PMID 28877994]; SGF29 (IntAct) [PMID 28877994]; SGTA (IntAct) [PMID 28877994]; SH3GL1 (IntAct) [PMID 28877994]; SH3KBP1 (IntAct) [PMID 28877994]; SHKBP1 (IntAct) [PMID 28877994]; SIPA1L3 (IntAct) [PMID 28877994]; SLBP (IntAct) [PMID 28877994]; SLC2A1 (IntAct) [PMID 28877994]; SLC2A3 (IntAct) [PMID 28877994]; SLC35F6 (IntAct/BioGRID/HPRD) [PMID 16169070]; SLC3A2 (IntAct) [PMID 28877994]; SLCO2B1 (HPRD) [PMID 16169070]; SMN1 (IntAct) [PMID 28877994]; SMN2 (IntAct) [PMID 28877994]; SMPDL3B (IntAct) [PMID 28877994]; SMTN (IntAct) [PMID 28877994]; SNRNP70 (IntAct) [PMID 28877994]; SNW1 (IntAct) [PMID 28877994]; SNX9 (IntAct) [PMID 28877994]; SORBS1 (IntAct) [PMID 28877994]; SORBS2 (IntAct) [PMID 28877994]; SORBS3 (IntAct) [PMID 28877994].
SEPHS1 interacts with SORD (IntAct) [PMID 28877994]; SOX2 (BioGRID) [PMID 26186194]; SPACA9 (IntAct/BioGRID/HPRD) [PMID 16169070]; SPECC1 (IntAct) [PMID 28877994]; SPECC1L (IntAct) [PMID 28877994]; SPINT1 (IntAct) [PMID 28877994]; SPTAN1 (IntAct) [PMID 28877994]; SPTBN1 (IntAct) [PMID 28877994]; SQSTM1 (IntAct) [PMID 28877994]; SRC (IntAct) [PMID 28877994]; SRRM2 (IntAct) [PMID 28877994]; SRRT (IntAct) [PMID 28877994]; SSB (IntAct) [PMID 28877994]; SSR1 (IntAct) [PMID 28877994]; STARD10 (IntAct) [PMID 28877994]; STOML2 (IntAct) [PMID 28877994]; STON2 (IntAct) [PMID 28877994]; STRAP (IntAct) [PMID 28877994]; STUB1 (IntAct) [PMID 28877994]; STX3 (IntAct) [PMID 28877994]; SUGP1 (IntAct) [PMID 28877994]; SUGT1 (IntAct/BioGRID) [PMID 26344197, 28877994]; SYNCRIP (IntAct) [PMID 28877994]; SYNJ1 (IntAct) [PMID 28877994]; SYNPO (IntAct) [PMID 28877994].
SEPHS1 interacts with TALDO1 (IntAct) [PMID 28877994]; TARDBP (IntAct) [PMID 28877994]; TAS2R41 (BioGRID) [PMID 26186194]; TBC1D2 (IntAct) [PMID 28877994]; TBC1D4 (IntAct) [PMID 28877994]; TBL1XR1 (IntAct) [PMID 28877994]; TBL2 (IntAct) [PMID 28877994]; TCEA1 (IntAct) [PMID 28877994]; TCOF1 (IntAct) [PMID 28877994]; TFG (IntAct) [PMID 28877994]; TFRC (IntAct) [PMID 28877994]; THG1L (IntAct) [PMID 28877994]; THOC6 (IntAct) [PMID 28877994]; TIMM50 (IntAct) [PMID 28877994]; TJP1 (IntAct) [PMID 28877994]; TJP2 (IntAct) [PMID 28877994]; TJP3 (IntAct) [PMID 28877994]; TMEM43 (IntAct) [PMID 28877994]; TMOD1 (IntAct) [PMID 28877994]; TMOD3 (IntAct) [PMID 28877994]; TMPO (IntAct) [PMID 28877994]; TNFRSF10D (IntAct) [PMID 17353931]; TNKS1BP1 (IntAct) [PMID 28877994]; TNRC6A (IntAct) [PMID 28877994]; TNRC6B (IntAct) [PMID 28877994].
SEPHS1 interacts with TOM1 (IntAct) [PMID 28877994]; TOMM40 (IntAct) [PMID 28877994]; TPD52 (BioGRID) [PMID 22939629]; TPM1 (IntAct) [PMID 28877994]; TRIM28 (IntAct) [PMID 28877994]; TRIM67 (BioGRID) [PMID 36215168]; TRIOBP (IntAct) [PMID 28877994]; TUBA1B (IntAct) [PMID 28877994]; TUFM (IntAct/BioGRID) [PMID 26344197, 28877994]; TWF1 (IntAct) [PMID 28877994]; TWF2 (IntAct) [PMID 28877994]; UACA (IntAct) [PMID 28877994]; UBB (IntAct) [PMID 28877994]; UBXN1 (IntAct) [PMID 28877994]; UMPS (BioGRID) [PMID 26344197]; UNC119 (IntAct/BioGRID/HPRD) [PMID 16169070]; UNC45A (IntAct) [PMID 28877994]; USP5 (IntAct) [PMID 28877994]; USP7 (IntAct) [PMID 28877994]; VCL (IntAct) [PMID 28877994]; VCP (IntAct) [PMID 28877994]; VIL1 (IntAct) [PMID 28877994]; VPS26A (IntAct) [PMID 28877994]; VPS37B (IntAct) [PMID 28877994]; VTA1 (IntAct) [PMID 28877994].
SEPHS1 interacts with WDR1 (IntAct) [PMID 28877994]; WDR12 (BioGRID) [PMID 22939629, 26344197]; WDR18 (IntAct) [PMID 28877994]; WDR5 (IntAct) [PMID 28877994]; WDR77 (IntAct) [PMID 28877994]; WDR82 (IntAct) [PMID 28877994]; XAF1 (IntAct/BioGRID) [PMID 32296183]; XPO1 (BioGRID) [PMID 26344197]; XPO7 (BioGRID) [PMID 22939629]; XRCC1 (IntAct) [PMID 28877994]; XRCC5 (IntAct) [PMID 28877994]; XRCC6 (IntAct) [PMID 28877994]; XRN1 (IntAct) [PMID 28877994]; XRN2 (IntAct) [PMID 28877994]; YAP1 (IntAct) [PMID 28877994]; YBX1 (IntAct) [PMID 28877994]; YES1 (IntAct) [PMID 28877994]; YJU2B (BioGRID) [PMID 26186194]; YWHAE (IntAct) [PMID 28877994]; ZBED1 (IntAct) [PMID 28877994]; ZBTB25 (IntAct/BioGRID) [PMID 21516116, 25416956, 32296183]; ZCCHC3 (IntAct) [PMID 28877994]; ZNF202 (IntAct/BioGRID) [PMID 32296183]; ZNF276 (IntAct/BioGRID) [PMID 32296183]; ZNF474 (IntAct/BioGRID) [PMID 32296183].
SEPHS1 interacts with ZNF526 (IntAct/BioGRID) [PMID 32296183]; ZNF703 (IntAct) [PMID 28877994]; ZRANB1 (BioGRID) [PMID 33853758, 35944360].
SEPHS1 is in a complex with SEPHS2 (CORUM) [PMID 28414460]; SEPSECS (CORUM) [PMID 28414460].